Gene set: EW-7
Species: Homo sapiens
Database: Harmonizome dataset COSMIC Cell Line Gene Mutation Profiles
Set type: cell line
Association: gene-cell line associations by mutation of gene in cell line
Measurement: gene mutation by data aggregation

Genes (444):
A2M, ABCB1, ABCC8, ABCG1, ACAD10, ACOD1, ACOT12, ACSM1, ACVR1C, ADAM15, ADAM20, ADAMTS16, ADAMTS5, ADAMTS9, ADCY8, ADGRA1, ADGRV1, AFP, AGBL2, AHNAK2, AKAP12, ALDH3A1, ALDH8A1, ALKBH4, AMFR,
ANKDD1A, ANKIB1, ANKRD31, ANKRD36, ANKRD52, AP2B1, APIP, AR, ARFGEF1, ARHGAP39, ARHGEF1, ARHGEF12, ARHGEF17, ARHGEF4, ARHGEF9, ARMC2, ARMCX2, ART5, ASB8, ASIC4, ASPA, ASS1, ASXL3, ATP13A4, ATP6V0A2,
ATP7B, ATP8B3, ATRX, AZU1, B3GLCT, BAG1, BARD1, BCAN, BGN, BOC, BRD8, BROX, BTD, C1QTNF7, C4A, C4B, C6, CACNA1H, CACNG2, CCDC74A, CD2BP2, CD5L, CDCP2, CDH17, CDHR5,
CDK11A, CDK11B, CFHR3, CHD6, CHODL, CHRD, CHRDL1, CIITA, CIMIP2A, CLCNKB, CLEC16A, CLEC9A, COL24A1, COL5A1, COL7A1, CPSF7, CPVL, CST2, CXCR5, CYP27B1, CYP2A13, CYP4F11, CYTIP, DAG1, DCLK2,
DCTN2, DDB1, DDX31, DENND5B, DGKE, DIAPH3, DNAH5, DNAJB11, DNAJC2, DNAJC21, DOCK2, DRD5, DTHD1, DTL, EDA2R, EGR1, EGR4, ELAPOR2, EPB41L3, ERBB2, ERF, EXOC3L4, EYA3, EYS, FAM170A,
FAM181A, FBXO10, FCRL3, FDPS, FER1L6, FGF5, FIS1, FMN2, FMO4, FMO6P, FRG1BP, FRMPD4, FRY, FSBP, FSCB, GALNT1, GAN, GATAD2A, GCKR, GGN, GGT1, GGT7, GIGYF2, GIMAP6, GJA3,
GMIP, GNB2, GOLGB1, GPC5, GPR143, GPR162, GRAMD1B, GRIA3, GRIK3, GRIN1, GRM4, GUCY1A2, HCK, HDAC6, HDAC9, HEPH, HERC1, HERC5, HHATL, HHIPL2, HMCN1, HS6ST2, HSH2D, HSPG2, HTRA3,
HYAL3, HYDIN, IGHV1OR21-1, IGSF9B, IL16, IL22RA2, IL27RA, IL4I1, ITGAE, ITIH2, ITIH5, ITSN1, ITSN2, KCNJ12, KCNMB4, KDM5A, KIF4A, KIF4B, KIFBP, KLF10, KLHL12, KLHL9, KLRC1, KMT2C, KNDC1,
KRTAP24-1, KRTAP9-4, LAMA5, LAMC1, LAT, LCMT2, LGALS9C, LGI3, LILRA5, LRP1, LRP5, LRRK2, LRRTM4, LYST, LYZL1, MAGED2, MAOB, MAP3K9, MAP4K1, MAP4K3, MARVELD2, MATK, MATN2, MBLAC2, MCC,
MED13L, MED6, MMRN1, MPO, MRPS33, MRPS7, MS4A2, MTCL2, MTERF2, MTOR, MTUS2, MUC12, MUC16, MYO1G, MYO5B, NAALADL1, NALCN, NANOS2, NAV3, NBEA, NBN, NBR1, NF1, NFE2L3, NLN,
NLRC4, NLRP3, NOX1, NPAS2, NPAS3, NPC1, NRSN2, NUP160, NUP188, NUP210L, NUPR1, NWD1, NYX, OCA2, ODF2L, OPRL1, OR2B3, OR2M5, OR4C46, OR52J3, OR52M1, OR5M8, OR5T3, OR6B3, OTOL1,
P2RX2, PAM, PCDHA6, PCDHAC1, PCDHGA5, PCM1, PDF, PDHA1, PFAS, PFKM, PGAP1, PGLYRP3, PHLDB1, PIDD1, PIF1, PIK3C2B, PITRM1, PKD1, PLCB2, PLEKHA4, PLXNB2, PMFBP1, POLG2, POMT1, PPCS,
PPFIA4, PPP2CA, PPP2R5E, PRDM10, PRDX4, PRIM1, PRKCI, PRKCQ, PRKD1, PROM1, PRRC2A, PRRC2C, PSG11, PTK2B, PTTG2, PXDN, PZP, RABEPK, RABGAP1L, RAD54B, RALGAPA2, RBM19, RBMXL3, RC3H1, RERGL,
RGS17, RHBDL3, RIGI, RIMBP2, RLF, RNASE10, RNF32, RPL17P39, RPL8, RPN1, RTN2, RXRB, RYR2, S100A4, SCN8A, SEC24C, SEC31B, SELPLG, SERPINA7, SERPINB4, SETD2, SHANK1, SIAH1, SIGLEC16, SLC17A4,
SLC1A6, SLC22A11, SLC23A2, SLC2A10, SLC2A2, SLC38A2, SLC38A5, SLC5A8, SLC6A7, SLC7A11, SLC7A9, SLC9A3, SLCO1B3, SLITRK2, SNX1, SP2, SPATA21, SPEF2, SPOCK1, SRSF5, SSTR5, ST3GAL4, STARD3, STARD3NL, STARD6,
STH, STN1, STYXL2, SUN1, SUZ12, SV2A, SYTL5, TAF1, TARS3, TAS2R8, TBC1D16, TBX3, TDRD6, TET1, TEX38, TFDP2, THUMPD1, TKTL1, TMBIM4, TNFRSF10A, TNRC6C, TNXB, TOGARAM1, TOX, TP53I11,
TPCN1, TPTE, TRA2B, TRAM1, TRANK1, TRIM28, TRPC4, TRPM2, TSPAN18, TSPAN9, TTC14, TTC17, TTC22, TTN, TUBA3C, TULP4, TXK, UBAP2L, USP10, USP20, USP24, USP4, UTRN, WDR54, XPR1,
YWHAQ, ZBTB16, ZC3H12B, ZC3H13, ZMYM2, ZMYM3, ZNF225, ZNF232, ZNF280A, ZNF296, ZNF350, ZNF385A, ZNF395, ZNF41, ZNF445, ZNF550, ZNF57, ZNF618, ZNF790
